RCOR1 (REST corepressor 1)
Homo sapiens, TransmiR v3, ChIP-seq

Level 1: binding at a predicted promoter (253):
hsa-mir-486-1, hsa-mir-15b, hsa-mir-6132, hsa-mir-5188, hsa-mir-6730, hsa-mir-12122, hsa-mir-92b, hsa-mir-6124, hsa-mir-6510, hsa-mir-5192, hsa-mir-4688, hsa-mir-4999, hsa-mir-4252, hsa-mir-33b, hsa-mir-6854, hsa-mir-4513, hsa-mir-6806, hsa-mir-181b-2, hsa-mir-6731, hsa-mir-125b-2, hsa-mir-1233-2, hsa-mir-4750, hsa-mir-6080, hsa-mir-3682, hsa-mir-3674,
hsa-mir-6513, hsa-mir-1976, hsa-mir-4672, hsa-mir-3143, hsa-mir-3132, hsa-mir-6859-2, hsa-mir-1271, hsa-mir-7844, hsa-mir-5707, hsa-mir-4492, hsa-mir-7112, hsa-mir-3135a, hsa-mir-6796, hsa-mir-3529, hsa-mir-4772, hsa-mir-6741, hsa-mir-26b, hsa-mir-548aw, hsa-mir-3160-2, hsa-mir-7846, hsa-mir-4514, hsa-mir-4276, hsa-mir-4489, hsa-mir-5698, hsa-mir-6787,
hsa-mir-1303, hsa-mir-6724-3, hsa-mir-1301, hsa-mir-548aa-2, hsa-mir-4311, hsa-mir-3667, hsa-mir-4732, hsa-mir-4695, hsa-mir-6083, hsa-mir-6866, hsa-mir-1538, hsa-mir-4310, hsa-mir-4301, hsa-mir-6853, hsa-mir-12136, hsa-mir-12131, hsa-mir-10401, hsa-mir-6843, hsa-mir-4746, hsa-mir-3688-2, hsa-mir-6724-2, hsa-mir-3128, hsa-mir-362, hsa-mir-6504, hsa-mir-3928,
hsa-mir-11399, hsa-mir-3646, hsa-mir-3124, hsa-mir-6724-4, hsa-mir-1284, hsa-mir-4776-2, hsa-mir-6859-1, hsa-mir-4663, hsa-mir-330, hsa-mir-345, hsa-mir-10396a, hsa-mir-651, hsa-mir-6871, hsa-mir-3181, hsa-mir-1238, hsa-mir-660, hsa-mir-6800, hsa-mir-7850, hsa-mir-500b, hsa-mir-760, hsa-mir-629, hsa-mir-601, hsa-mir-548s, hsa-mir-4767, hsa-mir-22,
hsa-mir-4257, hsa-mir-649, hsa-mir-4677, hsa-mir-146a, hsa-mir-6740, hsa-mir-5194, hsa-mir-6775, hsa-mir-6772, hsa-mir-5692c-2, hsa-mir-3615, hsa-mir-3188, hsa-mir-3907, hsa-mir-33a, hsa-mir-6784, hsa-mir-3159, hsa-mir-1180, hsa-mir-153-1, hsa-mir-451a, hsa-mir-371b, hsa-mir-2682, hsa-mir-181a-2, hsa-mir-6516, hsa-mir-484, hsa-mir-4640, hsa-mir-27a,
hsa-mir-6745, hsa-mir-6859-3, hsa-mir-4487, hsa-mir-146b, hsa-mir-4737, hsa-mir-11181, hsa-mir-1290, hsa-mir-4753, hsa-mir-532, hsa-let-7a-1, hsa-mir-4736, hsa-mir-361, hsa-mir-6801, hsa-mir-6738, hsa-mir-3960, hsa-mir-4648, hsa-mir-3648-2, hsa-mir-6069, hsa-mir-557, hsa-mir-12128, hsa-mir-500a, hsa-mir-320b-1, hsa-let-7c, hsa-mir-501, hsa-mir-619,
hsa-mir-4716, hsa-mir-7854, hsa-mir-582, hsa-mir-1539, hsa-mir-7150, hsa-mir-3162, hsa-mir-3927, hsa-mir-502, hsa-mir-99a, hsa-mir-4669, hsa-mir-10525, hsa-mir-5088, hsa-mir-1293, hsa-mir-7161, hsa-mir-11401, hsa-mir-4797, hsa-mir-3648-1, hsa-mir-2861, hsa-mir-7848, hsa-mir-4676, hsa-mir-4479, hsa-mir-548ac, hsa-mir-5001, hsa-mir-4435-1, hsa-mir-10395,
hsa-mir-144, hsa-mir-922, hsa-mir-4696, hsa-mir-548v, hsa-mir-3610, hsa-mir-5690, hsa-mir-6724-1, hsa-mir-3198-2, hsa-mir-4745, hsa-mir-3675, hsa-mir-422a, hsa-mir-3190, hsa-mir-6769a, hsa-mir-1208, hsa-mir-4289, hsa-mir-10a, hsa-mir-128-1, hsa-mir-6728, hsa-mir-4256, hsa-mir-3679, hsa-mir-4511, hsa-mir-614, hsa-mir-5196, hsa-mir-1469, hsa-mir-4499,
hsa-mir-564, hsa-mir-10392, hsa-mir-6762, hsa-mir-3194, hsa-mir-6077, hsa-mir-711, hsa-mir-3142, hsa-mir-3940, hsa-mir-1296, hsa-mir-642a, hsa-mir-4802, hsa-mir-3140, hsa-mir-23a, hsa-mir-3137, hsa-mir-4484, hsa-mir-6777, hsa-mir-1200, hsa-mir-24-2, hsa-mir-3922, hsa-mir-3605, hsa-mir-188, hsa-mir-548o, hsa-mir-7159, hsa-mir-7106, hsa-mir-4793,
hsa-mir-5704, hsa-let-7f-1, hsa-mir-6815, hsa-mir-554, hsa-mir-548ay, hsa-mir-1294, hsa-mir-3175, hsa-mir-12118, hsa-mir-5571, hsa-mir-4741, hsa-mir-6508, hsa-mir-641, hsa-mir-9898, hsa-mir-6753, hsa-mir-5002, hsa-mir-6874, hsa-mir-3686, hsa-mir-6863, hsa-mir-10396b, hsa-mir-5004, hsa-let-7d, hsa-mir-16-2, hsa-mir-7-3, hsa-mir-4508, hsa-mir-4285,
hsa-mir-1260b, hsa-mir-4632, hsa-mir-4757

Level 2: binding at a promoter supported by high-throughput data (104):
- hsa-mir-21
- hsa-mir-4653
- hsa-mir-3189
- hsa-mir-4307
- hsa-mir-588
- hsa-mir-1255b-2
- hsa-mir-29c
- hsa-mir-4646
- hsa-mir-3945
- hsa-mir-6797
- hsa-mir-639
- hsa-mir-126
- hsa-mir-4639
- hsa-mir-4721
- hsa-mir-4523
- hsa-mir-600
- hsa-mir-548o-2
- hsa-mir-3134
- hsa-mir-1908
- hsa-mir-595
- hsa-mir-3115
- hsa-mir-30e
- hsa-mir-591
- hsa-mir-1306
- hsa-mir-6505
- hsa-mir-215
- hsa-mir-4804
- hsa-mir-4727
- hsa-mir-4458
- hsa-mir-1254-1
- hsa-mir-671
- hsa-mir-4655
- hsa-mir-1273c
- hsa-mir-637
- hsa-mir-3130-2
- hsa-mir-223
- hsa-mir-1236
- hsa-mir-6515
- hsa-mir-1253
- hsa-mir-4323
- hsa-mir-4448
- hsa-mir-3133
- hsa-mir-548a-3
- hsa-mir-1226
- hsa-mir-4761
- hsa-mir-4485
- hsa-mir-640
- hsa-mir-5094
- hsa-mir-5009
- hsa-mir-3684
- hsa-mir-3658
- hsa-mir-6759
- hsa-mir-153-2
- hsa-mir-6803
- hsa-mir-4438
- hsa-mir-4470
- hsa-mir-4803
- hsa-mir-130b
- hsa-mir-194-1
- hsa-mir-1286
- hsa-mir-29b-2
- hsa-mir-3944
- hsa-mir-4461
- hsa-mir-320b-2
- hsa-mir-32
- hsa-mir-4642
- hsa-let-7f-2
- hsa-mir-3193
- hsa-mir-3146
- hsa-mir-4496
- hsa-mir-6766
- hsa-mir-4658
- hsa-mir-3652
- hsa-mir-6802
- hsa-mir-548d-1
- hsa-mir-30c-1
- hsa-mir-4720
- hsa-mir-4506
- hsa-mir-6804
- hsa-mir-3179-4
- hsa-mir-8077
- hsa-mir-3618
- hsa-mir-140
- hsa-mir-1278
- hsa-mir-6831
- hsa-mir-301b
- hsa-mir-1302-5
- hsa-mir-7111
- hsa-mir-583
- hsa-mir-4769
- hsa-mir-6839
- hsa-mir-6878
- hsa-mir-5697
- hsa-mir-626
- hsa-mir-6816
- hsa-mir-3919
- hsa-mir-98
- hsa-mir-3179-1
- hsa-mir-6781
- hsa-mir-3160-1
- hsa-mir-3150a
- hsa-mir-3121
- hsa-mir-1178
- hsa-mir-933
